Organism: Homo sapiens
Source: DGIdb

Targets (4):
- SSTR1 (somatostatin receptor 1): agonist; GuideToPharmacology
- SSTR3 (somatostatin receptor 3): agonist; GuideToPharmacology
- SSTR4 (somatostatin receptor 4): agonist; GuideToPharmacology
- SSTR5 (somatostatin receptor 5): agonist; GuideToPharmacology

Compound: DES-AA5-[D-TRP8]SRIF
